# plat

Organism: Homo sapiens
Source: Harmonizome dataset GeneRIF Biological Term Annotations
Set type: biological term
Association: gene-biological term associations from literature-supported statements describing functions of genes
Measurement: association by literature curation

plasminogen activator, tissue. This gene encodes tissue-type plasminogen activator, a secreted serine protease which converts the proenzyme plasminogen to plasmin, a fibrinolytic enzyme. Tissue-type plasminogen activator is synthesized as a single chain which is cleaved by plasmin to a two chain disulfide linked protein. This enzyme plays a role in cell migration and tissue remodeling. Increased enzymatic activity causes hyperfibrinolysis, which manifests as excessive bleeding; decreased activity leads to hypofibrinolysis which can result in thrombosis or embolism. Alternative splicing of this gene results in multiple transcript variants encoding different isoforms. [provided by RefSeq, Jul 2008] (NCBI Entrez Gene Database, 5327)

Genes (18):
- AGER (advanced glycosylation end-product specific receptor)
- DENND5A (DENN domain containing 5A)
- ECE1 (endothelin converting enzyme 1)
- ECE2 (endothelin converting enzyme 2)
- LCN2 (lipocalin 2)
- LRP1 (LDL receptor related protein 1)
- MIR21 (microRNA 21)
- MMEL1 (membrane metalloendopeptidase like 1)
- MMP3 (matrix metallopeptidase 3)
- MMP9 (matrix metallopeptidase 9)
- NR1H2 (nuclear receptor subfamily 1 group H member 2)
- NR1H3 (nuclear receptor subfamily 1 group H member 3)
- PDE4A (phosphodiesterase 4A)
- PLAT (plasminogen activator, tissue type)
- PLG (plasminogen)
- STX2 (syntaxin 2)
- STXBP5 (syntaxin binding protein 5)
- TTR (transthyretin)
